# SAFB (scaffold attachment factor B)

Organism: Homo sapiens
Source: ChEA3 tissue library, retina
Content: genes co-expressed with the factor in samples of this tissue

Co-expressed genes (300):
ILF3, CBX1, DDX42, UBTF, SNRNP70, PABPN1, HNRNPL, OFD1, DDX5, ACIN1, LOC102724594, ZNF146, MSL1, KIAA0753, SRSF2, SRSF1, HNRNPUL2, LSM14B, EWSR1, HTATSF1, TEX14BP, GDPD3, FUS, TARDBP, RP11-1212A22.4,
PLCG1, NONO, ZNF550, YWHAE, RBMX, PAXBP1, ANP32A, NINL, RRP7BP, RP11-673C5.1, PRPF38B, MKS1, SMARCE1, SPIN3, CH17-258A22.4, SRSF6, LUC7L, PAFAH1B1, SAFB2, DLG3, LUC7L3, DGCR8, RBM17, THOC1, CDK5RAP3,
HMGB3, ZNF337, RBM39, HNRNPA1P16, SRSF5, ZCCHC18, HNRNPH3, PBX2, DDX39B, SUMO2, TMEM121B, LEO1, DNMT3B, HNRNPD, ZNF266, ZNF232, RBM25, CDK3, YPEL1, UPF3B, CASC3, TP53BP1, STX16-NPEPL1, LYSMD4, MTCL2,
UPF3A, SS18L1, HNRNPA2B1, TRA2A, SUGP2, DCAF7, RBBP6, ARK2C, RGL4, RTF1, RP11-242D8.3, HNRNPA1, NCOA5, PNN, MBD1, SRRM2, YJEFN3, SHD, PPP4R1, CENPV, NPEPPS, CBX2, CRAMP1, RPL4, DNAAF9,
CYP2D6, TMSB15A, CEP95, SLTM, NXF1, USP43, ANKFY1, MCM3AP, NPIPP1, RBM6, OGT, HMGN2P15, RAE1, COIL, DCTN5, CDC16, DYNC1I2, PAGR1, HMGN1, CRKL, BRME1, DDX17, SON, MATCAP1, GSE1,
H2BW2, PREX1, POLR3F, MUM1, MAT2A, RTL5, MPRIP, MTMR4, POLG2, SLC7A3, MBTD1, NCAN, HNRNPA3, TMEM35A, OLIG2, ZIC3, CACNG4, ZNF133, CWC25, NCBP3, CLK2, DRP2, GDPD2, PCDH19, TAF15,
DYNC1LI2, CPXM1, HRC, GOLGA2P7, GPR173, NUDT11, USP32P3, HNRNPK, INSM1, RP11-434D2.9, JPT1, ZNF532, NALF2, RPAIN, TRO, PARP6, SEZ6L, TTC3, CBFA2T3, SYNGAP1, MMD, CENPT, RP4-669P10.19, SCML2, NOVA2,
ZMAT1, METTL17, AF011889.5, TSLIG3B, KHDRBS1, GOLGA6L9, LIG1, CPSF7, TMSB15B, YWHAG, ARGLU1, HIC2, LL0XNC01-240C2.1, ARHGAP33, UBA2, CELF1, TOP1, RNF24, BRD7, CYTH2, RP11-258C19.4, CCP110, LAS1L, H1-0, CTCF,
ZACN, PLP1, PHC1, DDX46, MAGEA8, HEATR6, TCAF1, ZNF738, SNRPA1, RSRC2, PIP4K2B, ZNF711, PRPF39, ZSCAN29, CERK, ZNF45, LPAR2, HNRNPA0, ZNF211, CCAR1, PJA1, CD24, CCNL2, MAU2, CDH20,
LTN1, SPIN4, GNAL, GGT7, PRRT2, SETD6, SMC1A, AC138969.4, ZNF664, JMJD7-PLA2G4B, RBFOX2, NPIPA1, EIF4A3, RBM8A, PHF6, ERCC3, LIG3, SKA2, CHKB, NLGN2, RP11-835E18.4, CHD3, THOC2, ANKZF1, GOLGA6L4,
ZNF397, NNAT, SEPTIN3, SBK1, MGME1, CNTROB, MPP3, ZNF833P, ZNF558, ZNF227, ZNF251, RNF112, CFDP1, EIF4G2, ZNF286A, MORF4L1, PARP2, LGI4, TIAL1, CTD-2224J9.8, RP13-104F24.1, GOLGA2P10, ZNF182, RND2, RPL6,
NOL11, MIS12, ARMCX1, MIDN, ZCCHC12, USP7, NXF4, POU2F2, NXF2B, PAN2, TMSB4X, WSB1, IGLV5-52, RP11-115N12.1, ADAMTS10, AMER1, ATAT1, CH17-5A7.1, MAGED4B, ZNF417, NPIPA7, RP11-242D8.2, MEX3A, EFNB3, PITPNB
